synaptonemal complex
Homo sapiens, miEAA, miRPathDB GO Cellular component mature

microRNAs (5):
hsa-miR-146a-5p, hsa-miR-193b-3p, hsa-miR-6514-3p, hsa-miR-215-5p, hsa-miR-92a-1-5p
